Gene set: adenylate cyclase inhibiting g-protein coupled glutamate receptor activity
Species: Homo sapiens
Database: Harmonizome dataset GO Molecular Function Annotations
Description: Combining with glutamate and transmitting the signal across the membrane by activating the alpha-subunit of an associated heterotrimeric G-protein complex to inhibit downstream adenylate cyclase activity. (Gene Ontology, GO_0001640)
Link: http://amigo.geneontology.org/amigo/term/GO:0001640
Set type: molecular function
Association: gene-molecular function associations from curated gene annotations
Measurement: association by literature curation

Genes (7):
- GRIK3 (glutamate ionotropic receptor kainate type subunit 3)
- GRM2 (glutamate metabotropic receptor 2)
- GRM7 (glutamate metabotropic receptor 7)
- GRM6 (glutamate metabotropic receptor 6)
- GRM8 (glutamate metabotropic receptor 8)
- GRM4 (glutamate metabotropic receptor 4)
- GRM3 (glutamate metabotropic receptor 3)
